Organism: Mus musculus
Source: Gene Ontology annotations
Aspect: biological process
Evidence codes: IMP mutant phenotype; ISA sequence alignment; ISO sequence orthology

Genes annotated directly (3):
- Lcmt2 (leucine carboxyl methyltransferase 2): acts upstream of or within, ISA PMID:10600115
- Icmt (isoprenylcysteine carboxyl methyltransferase): acts upstream of or within, IMP PMID:10747846 | involved in, ISO
- Lcmt1 (leucine carboxyl methyltransferase 1): acts upstream of or within, ISO PMID:10600115

GO term: C-terminal protein methylation
The methylation of the C-terminal amino acid of a protein.
Identifier: GO:0006481
Synonyms: C-terminal protein amino acid methylation
Parent terms: is a protein methylation; is a C-terminal protein amino acid modification
